Gene set: Hyperhomocysteinemia
Species: Homo sapiens
Database: Harmonizome dataset CTD Gene-Disease Associations
Description: An amino acid metabolic disorder that involves an abnormally large level of homocysteine in the blood. (Human Disease Ontology, DOID_9279)
Link: http://ctdbase.org/detail.go?type=disease&acc=MESH:D020138
Set type: disease
Association: gene-disease associations by manual literature curation
Measurement: association by literature curation

Genes (182):
DES, CBS, NPHS1, GNMT, SLC46A1, PON1, TNF, CASP1, PYCARD, MTRR, MTHFR, CAT, APP, CCL2, GPX2, NOS2, FASN, SERPINE1, BCL2, RELA, SOD2, MAPK3, MAPK1, BAX, DUSP1,
FOS, IGF1, NCF1, TGFB1, ERN1, UNG, HMOX1, NFKB1, CRP, HSD3B1, H2AX, VCAM1, TLR4, STAT1, S100A9, RARA, IL1B, FN1, VEGFA, E2F1, IL6, BDNF, CCND1, ABCC1, GPX1,
CCL5, FLRT2, CASP3, GSK3B, GATA3, TIMP1, CTPS1, AKT1, NR1I2, CDKN1A, HSPA5, CYP2E1, ATF2, ABCC2, PTGS2, TFAP2A, GSTM1, EIF2AK3, PLAT, STAT4, INSR, SAFB2, XDH, VIM, CASP8,
TFRC, IPO9, FAS, NFKBIA, ODC1, MDM2, AXIN2, PDGFB, GRIN1, DDIT3, GLUL, PPARA, S100A8, AGT, TP53, THBS1, MAPK9, NELFA, CCL3, CYBB, JUN, MMP2, DLL4, HMGCR, SOX3,
PARP1, GSR, MAPK8, COL3A1, MRPL33, PNPLA2, PPIL4, CREB1, VASP, MMP13, WNT5A, XBP1, IFNG, KRAS, SP1, TRIM13, TGIF2, BCL2L1, LEP, SCARB1, SOD1, UCP2, FASLG, GPAM, PHTF2,
TNFRSF10B, ICAM1, FADS1, NR3C1, SLC22A7, NFE2L2, SLC20A1, MTOR, MMP9, TCF7, SRC, FGF12, ESPN, MKI67, NQO1, PPARG, LY6D, MMP1, CCN2, CDC25B, HIF1A, PITX2, EGR1, AR, CCN4,
NTRK2, ABCC3, APOE, CCR2, IL2, CDC6, DAP3, HRAS, RAD9B, DHCR7, ITGB3BP, COX6A1, CEBPB, ACADM, PPARGC1A, ITGB2, FGFR1, ABCG2, CASP12, LPL, HSPB1, BMP4, ITGAL, LHB, DHFR,
CXCL10, NOS3, PDK4, SP3, ACTA2, G6PC1, CYP1A1
